PMC2997002__F3
Homo sapiens, Harmonizome dataset PFOCR Pathway Figure Associations 2024

MAPK signaling pathways generated by GenMAPP (Pathway Figure Optical Character Recognition, )

Study: PMC2997002
Link: https://pfocr.wikipathways.org/figures/PMC2997002__F3.html
Set type: pathway
Association: protein-pathway associations extracted from figures in published literature
Measurement: association by literature curation

Genes (21):
RAN, RAC2, PRKCH, ELK1, TES, PAK2, SOS2, PRKCE, SET, GNAT2, KRAS, IKBKG, JUND, SRF, MAPT, PRKCD, CD14, CASP2, BRAF, GCK, BDNF
